Organism: Danio rerio
Source: Gene Ontology annotations
Aspect: biological process
Evidence codes: ISS sequence or structural similarity

Genes annotated directly (1):
- sirt2 (sirtuin 2 (silent mating type information regulation 2, homolog) 2 (S. cerevisiae)): involved in, ISS

GO term: positive regulation of execution phase of apoptosis
Any process that activates or increases the frequency, rate or extent of execution phase of apoptosis.
Identifier: GO:1900119
Synonyms: up regulation of execution phase of apoptosis; up-regulation of execution phase of apoptosis; upregulation of execution phase of apoptosis
Parent terms: is a positive regulation of apoptotic process; is a regulation of execution phase of apoptosis
Regulates: positively regulates execution phase of apoptosis
